# PMC6263041-12883 2018 1199 MOESM3 ESM.xlsx-Sheet1-BLK BLK

Organism: Homo sapiens
Source: Enrichr library Rummagene kinases
Set type: gene sets mined from supplementary tables of open-access papers
Resource: https://rummagene.com/

Genes (42):
ANK1 APTX ASAH1 BMP1 CDKN2A CHRNA2 CNGB3 DDHD2 EPHX2 EXT1 FGFR1 GBA2 GDAP1 GLDC GPIHBP1 GRHL2 HGSNAT IKBKB KANK1 KCNQ3 MSR1 NBN NDUFAF6 NEFL OPLAH
PCM1 PEX2 PRKDC RAD21 RECQL4 RRM2B SIGMAR1 SLC25A15 SUCLA2 TNFRSF11B TNFSF11 TPM2 TRPS1 TTPA VCP WASHC5 WRN

Study: PMC6263041
